Organism: Mus musculus
Source: RegNetwork

Targets (496):
0610025J13Rik, 2310057M21Rik, 4930519G04Rik, Abcd3, Abhd16a, Abhd2, Acer2, Actl6a, Adam23, Adcy1, Adcy6, Adgrl2, Adgrl3, Aff4, Ago1, Akna, Amer1, Amigo2, Ank2, Ankib1, Ankrd1, Apoa4, Appl1, Arhgap24, Arhgap26,
Arhgef12, Arhgef18, Arhgef28, Arhgef5, Arid4a, Arid4b, Arid5b, Arih1, Ark2n, Arl15, Arl4c, Arl5a, Arl6ip6, Armc2, Armc8, Arpc3, Arx, Ash1l, Asrgl1, Asxl2, Atf7ip2, Atp6v1a, Atxn1, Atxn10, Atxn2,
Azi2, B3galt1, B3galt2, B3glct, BC048403, Bcar3, Bcas1, Bcl11a, Bcl11b, Bcl2l11, Bcor, Bicd2, Birc3, Bmper, Bnip2, Boc, Bptf, Brd1, Bri3bp, Btaf1, Btbd7, Btg1, C130073F10Rik, C1galt1, C80913,
C87436, Cabs1, Cacnb3, Cadm1, Camk1d, Camta1, Capn13, Cask, Catspere2, Cbx5, Ccng2, Cd274, Cdc25a, Cdkn1a, Celf2, Cenpf, Cep152, Cep170, Cep55, Cep63, Chst2, Cib4, Cimap3, Cipc, Clock,
Clstn1, Cnga2, Cnksr3, Cntn3, Col15a1, Col4a4, Coro7, Cpeb1, Cramp1, Creb1, Crispld1, Crk, Csde1, Ctdspl2, Cts8, Ctsf, Cxcl13, Cxcr4, D430041D05Rik, D630008O14Rik, Dazap2, Dcbld2, Dcun1d3, Dcx, Ddx3x,
Ddx52, Dennd2b, Dgke, Dkk1, Dlat, Dleu7, Dll1, Dmrtc1c1, Dmrtc2, Dmtf1, Dnajb3, Dnajb5, Dph6, Dpysl5, Drp2, Dstyk, Dusp10, Dync1li2, Dynlt2b, Dyrk4, E2f7, Eeig1, Efnb3, Egr2, Eif3f,
Eif5a2, Eif5b, Elavl2, Epb41l2, Epb41l5, Epha7, Esrp1, Ets1, F3, Faf1, Fam168a, Fam220a, Fam228b, Fam53c, Fam76b, Fam98a, Fat2, Fbxo21, Fbxo46, Fgd1, Filip1l, Fkbp1b, Fmr1, Foxf2, Foxj3,
Frs2, Fstl5, Furin, Fut9, Gid4, Gigyf1, Glcci1, Glg1, Gm10419, Gmeb2, Golga2, Golim4, Golm2, Gpc5, Gpr183, Gpt, Gpx6, Hat1, Hddc3, Heatr1, Hexa, Hif1an, Hivep2, Hmgb2, Hmx3,
Hnrnpul1, Hnrnpul2, Hp1bp3, Hyou1, Igf2r, Igsf10, Il1rap, Il24, Il25, Il7, Impg2, Ino80d, Ints3, Iqcf3, Iqgap1, Irf1, Irf2bp2, Irx5, Itgav, Itm2c, Itprid2, Kat6a, Kbtbd2, Kcnd2, Kcnq2,
Kctd1, Kctd3, Kdm1b, Kif1b, Kif3b, Kit, Kitl, Klhl14, Klhl20, Kmt2a, Kmt2e, Kpna3, Kpna6, Lats2, Lbp, Lcorl, Ldoc1, Lemd3, Lhx6, Limk2, Lin28b, Lin52, Lin54, Lipg, Lrig2,
Lrp2, Marchf6, Mark2, Mast4, Mat2b, Mbnl1, Med14, Mef2a, Mepce, Mex3a, Mier3, Mkrn1, Mllt3, Mmd, Mob1b, Mpc1, Mtf1, Mtmr4, Myl6b, Mylk, Myoz2, Nanos1, Nbea, Ncor1, Ndel1,
Ndn, Neurog1, Nfia, Nfkbia, Nfya, Nipal1, Nodal, Nol4l, Npas2, Npr2, Nr2f2, Nr4a2, Nt5dc2, Odz2, Oga, Opcml, Pafah1b1, Pafah1b2, Parp6, Pcdh17, Pcf11, Pcmt1, Pcnx4, Pcsk7, Pcyt1b,
Pdcd1, Pdgfd, Pdik1l, Pfkfb2, Phf1, Phf20l1, Phf6, Pik3ca, Pikfyve, Pja2, Pkd2l1, Plagl2, Plat, Pnpla8, Polg, Ppp1r10, Ppp1r9a, Ppp2r2a, Prickle3, Prss16, Psg18, Pten, Ptgfrn, Pth, Pth2r,
Ptp4a2, Ptprd, Ptprg, Pus7, Qki, Rab27b, Rab32, Rab5b, Rad18, Rad21, Rapgef2, Rasef, Rbbp6, Rbl2, Rbm33, Rc3h2, Ret, Rev1, Rft1, Rgp1, Rgs4, Rhot1, Rictor, Rlim, Rnf121,
Rnf144a, Rnf220, Rngtt, Rorb, Rp2, Rprd2, Rps3, Rrm2, Rtn4, Rtraf, S1pr1, Sat1, Satb2, Scamp5, Scml2, Scn3b, Sec11a, Secisbp2l, Sema4g, Sertad2, Setd5, Setdb1, Sike1, Sim1, Skida1,
Slc1a1, Slc22a4, Slc28a3, Slc29a2, Slc2a12, Slc33a2, Slc38a2, Slc39a11, Slc4a4, Slc6a15, Slc6a17, Snrk, Snx12, Socs5, Sort1, Sox2, Sp1, Sp3, Sparcl1, Spin4, Srek1ip1, Srgap3, Srpk2, Ssr2, Ssu2,
St8sia2, St8sia4, Stam2, Stard13, Stat3, Stbd1, Stil, Stim2, Strbp, Supt20, Suv39h1, Suv39h2, Syncrip, Syne1, Tagap1, Tanc2, Tapt1, Tbc1d15, Tbc1d4, Tcap, Tent4b, Tex261, Tgfbr3, Thbs1, Thsd7a,
Tm9sf3, Tmem200a, Tmem216, Tmem51, Tmie, Tmub1, Tnrc6b, Tnrc6c, Tob2, Trak1, Trappc8, Trim7, Trim9, Trp63, Trpc3, Tshz3, Tspan1, Tspan2, Tsr2, Ttc39a, Ttll7, Tubb5, Tubgcp5, Ube2a, Ube2z,
Ube3c, Ubr5, Uevld, Ufc1, Ugcg, Ugp2, Unc13b, Usp3, Usp6nl, Vcan, Vegfa, Vezf1, Vps26a, Vti1a, Wac, Wasf1, Wbp11, Xiap, Xrn1, Yaf2, Ythdf3, Zbtb2, Zbtb4, Zbtb41, Zbtb7a,
Zcchc2, Zfhx4, Zfp148, Zfp292, Zfp326, Zfp367, Zfp385a, Zfp518a, Zfp526, Zfp532, Zfp553, Zfp68, Zfp704, Zfp879, Zfp90, Zfp91, Zfp943, Zfx, Zic3, Znrf3, Zxdb

Regulator: mmu-miR-467a-5p
